Organism: Candida tropicalis MYA-3404
Source: Gene Ontology annotations
Aspect: biological process
Evidence codes: IEA electronic annotation

Genes annotated directly: acts upstream of or within, IEA (105):
AKL1, ATG1, BCK1, BUB1, CAK1, CBK1, CDC15, CDC28, CDC5, CDC7, CEK1, CEK2, CHK1, CKA1, CKA2, CKB1, CKB2, CLA4, CMK1, CMK2, CRK1, CSK1, CST20, CTRG_00022, CTRG_00651,
CTRG_00903, CTRG_01283, CTRG_01589, CTRG_01702, CTRG_01703, CTRG_01819, CTRG_01908, CTRG_01951, CTRG_02355, CTRG_02406, CTRG_02649, CTRG_02913, CTRG_02916, CTRG_03167, CTRG_03316, CTRG_03439, CTRG_03523, CTRG_03949, CTRG_04016, CTRG_04174, CTRG_04213, CTRG_04253, CTRG_04262, CTRG_04272, CTRG_04481,
CTRG_04535, CTRG_04564, CTRG_05043, CTRG_05504, CTRG_05553, CTRG_06062, DBF2, DUN1, FUN31, GCN2, GIN4, HOG1, HRK1, HRR25, HSL1, HST7, IME2, IPL1, IRE1, KIC1, KIN2, KIN3, KNS1, KSP1, MKC1,
MKK2, MPS1, NPR1, PAN3, PBS2, PHO85, PKC1, PKH3, PRK1, PRR2, PTK2, RAD53, RCK2, RIM11, RIM15, RIO2, SCH9, SHA3, SIT4, SNF1, SSK2, SSN3, STE11, SWE1, TPK1,
TPK2, VPS15, VPS34, YAK1, YCK2

GO term: protein phosphorylation
The process of introducing a phosphate group on to a protein.
Identifier: GO:0006468
Synonyms: protein amino acid phosphorylation
Parent terms: is a phosphorylation; is a protein modification process
Child terms with annotated genes: peptidyl-threonine phosphorylation (1)
